Gene list: Melatonin (HMDB01389)
Species: Homo sapiens
Database: Enrichr library HMDB Metabolites
Set type: enzymes and proteins linked to a metabolite
Resource: http://www.hmdb.ca/downloads

Genes (34):
- ASMT (acetylserotonin O-methyltransferase)
- BCL2 (BCL2 apoptosis regulator)
- CASP3 (caspase 3)
- CYCS (cytochrome c, somatic)
- CYP19A1 (cytochrome P450 family 19 subfamily A member 1)
- CYP1A1 (cytochrome P450 family 1 subfamily A member 1)
- CYP1A2 (cytochrome P450 family 1 subfamily A member 2)
- CYP1B1 (cytochrome P450 family 1 subfamily B member 1)
- CYP2A13 (cytochrome P450 family 2 subfamily A member 13)
- CYP2A6 (cytochrome P450 family 2 subfamily A member 6)
- CYP2A7 (cytochrome P450 family 2 subfamily A member 7)
- CYP2B6 (cytochrome P450 family 2 subfamily B member 6)
- CYP2C19 (cytochrome P450 family 2 subfamily C member 19)
- CYP2C8 (cytochrome P450 family 2 subfamily C member 8)
- CYP2C9 (cytochrome P450 family 2 subfamily C member 9)
- CYP2D6 (cytochrome P450 family 2 subfamily D member 6 (gene/pseudogene))
- CYP2E1 (cytochrome P450 family 2 subfamily E member 1)
- CYP2F1 (cytochrome P450 family 2 subfamily F member 1)
- CYP2J2 (cytochrome P450 family 2 subfamily J member 2)
- CYP2S1 (cytochrome P450 family 2 subfamily S member 1)
- CYP3A4 (cytochrome P450 family 3 subfamily A member 4)
- CYP3A43 (cytochrome P450 family 3 subfamily A member 43)
- CYP3A5 (cytochrome P450 family 3 subfamily A member 5)
- CYP3A7 (cytochrome P450 family 3 subfamily A member 7)
- CYP4B1 (cytochrome P450 family 4 subfamily B member 1)
- CYP4X1 (cytochrome P450 family 4 subfamily X member 1)
- CYP4Z1 (cytochrome P450 family 4 subfamily Z member 1)
- ESR1 (estrogen receptor 1)
- GPR50 (G protein-coupled receptor 50)
- IDO1 (indoleamine 2,3-dioxygenase 1)
- IDO2 (indoleamine 2,3-dioxygenase 2)
- MTNR1A (melatonin receptor 1A)
- MTNR1B (melatonin receptor 1B)
- SNCA (synuclein alpha)
